Organism: Xenopus tropicalis
Source: Alliance of Genome Resources disease annotations
Evidence codes: IEA electronic annotation

Associated genes (1):
- gucy2c (guanylate cyclase 2C): implicated via orthology, IEA based on GUCY2C (Hsa)

Disease: congenital diarrhea 6
A congenital diarrhea characterized by mild, early-onset chronic diarrhea that has material basis in heterozygous mutation in the GUCY2C gene on chromosome 12p12.
Identifier: DOID:0060780
Synonyms: chronic diarrhea due to guanylate cyclase 2C overactivity; chronic diarrhoea due to guanylate cyclase 2C overactivity; congenital diarrhoea 6; DIAR6; diarrhea 6
Parent terms: is a autosomal dominant disease; is a congenital diarrhea
